Organism: Homo sapiens
Source: Harmonizome dataset GeneRIF Biological Term Annotations
Set type: biological term
Association: gene-biological term associations from literature-supported statements describing functions of genes
Measurement: association by literature curation

Genes (16):
CDH3 KLK3 MUC16 PARK7 CRP CCL2 TARDBP MUC1 KLK2 ERBB2 EPO LEP IL6 NEWENTRY CHI3L1 BRCA1

Gene list: nipple
The protuberance of a mammary gland upon which in the female the lactiferous ducts open and from which milk is drawn. (BRENDA Tissue and Enzyme Source Ontology, BTO_0000821)
